Organism: Caenorhabditis elegans
Source: WormEnrichr library GO Molecular Function 2018
Set type: genes annotated to a Gene Ontology molecular function

Genes (25):
- che-7 (Innexin)
- eat-5 (Innexin eat-5)
- inx-1 (Innexin)
- inx-10 (Innexin;Innexin-10)
- inx-11 (Innexin;Innexin-11)
- inx-12 (Innexin-12)
- inx-13 (Innexin)
- inx-14 (Innexin-14)
- inx-15 (Innexin)
- inx-16 (Innexin-16)
- inx-17 (Innexin-17)
- inx-18 (Innexin)
- inx-19 (Innexin-19)
- inx-2 (Innexin-2)
- inx-20 (Innexin)
- inx-21 (Innexin)
- inx-22 (Innexin)
- inx-3 (Innexin-3)
- inx-5 (Innexin-5)
- inx-6 (Innexin-6)
- inx-7 (Innexin;Innexin-7)
- inx-8 (Innexin-8)
- inx-9 (Innexin)
- unc-7 (Innexin;Innexin unc-7)
- unc-9 (Innexin;Innexin unc-9)

Gene set: gap junction channel activity (GO:0005243)
